GO term: integrin alpha2-beta1 complex
Species: Sus scrofa
Database: Gene Ontology annotations
Description: An integrin complex that comprises one alpha2 subunit and one beta1 subunit.
Identifier: GO:0034666
Synonyms: VLA-2 complex
Parent terms: is a integrin complex
Aspect: cellular component
Evidence codes: IBA biological aspect of ancestor; IEA electronic annotation

Genes annotated directly (2):
- ITGA2 (integrin subunit alpha 2): part of, IBA; IEA
- ITGB1 (integrin subunit beta 1): part of, IEA
